Organism: Mus musculus
Source: miEAA, miRTarBase mature

microRNAs (2):
mmu-miR-3113-5p, mmu-miR-692

microRNA set: Crispld1
